Organism: Homo sapiens
Source: miEAA, miRTarBase mature

microRNAs (4):
- hsa-miR-139-5p
- hsa-miR-139-3p
- hsa-miR-125a-5p
- hsa-miR-135a-5p

microRNA set: MMP11
